Organism: Homo sapiens
Source: Enrichr library GO Biological Process 2026
Set type: genes annotated to a Gene Ontology biological process
Resource: http://www.geneontology.org/

Genes (19):
BCL10 BPI CD6 HCK IRAK1 IRAK2 IRAK3 IRAK4 JAK2 LBP LYN MTDH PLCG2 PRKCE PTPN22 TICAM1 TICAM2 TLR4 TRAF6

Gene list: Lipopolysaccharide-mediated Signaling Pathway (GO:0031663)
